# 505 min post first-cleavage Ce

Organism: Caenorhabditis elegans
Source: WormBase development annotations

The time period encompassing the 505th minute post first cleavage at 20 Centigrade with respect to Sulston's lineage tree.

Genes expressed at this stage: WBPaper00040986 (56):
- ceh-16 (Homeobox protein engrailed-like ceh-16)
- cdc-5L (Cell division cycle 5-like protein)
- lin-39 (Homeobox protein lin-39)
- attf-4 (AT hook-containing protein attf-4)
- tps-2 (Alpha,alpha-trehalose-phosphate synthase;Trehalose-6-phosphate phosphatase C-terminal domain-containing protein)
- dhhc-10 (Palmitoyltransferase)
- nhr-23 (Nuclear hormone receptor family member nhr-23)
- R144.3 (C2H2-type domain-containing protein)
- swsn-7 (ARID domain-containing protein;SWI/SNF chromatin remodeling complex subunit swsn-7)
- C50F7.5 (Basic proline-rich protein)
- pgp-3 (Multidrug resistance protein pgp-3)
- tbx-8 (T-box transcription factor tbx-8)
- myrf-2 (Myelin regulatory factor homolog 2, N-terminal)
- ceh-6 (Homeobox protein ceh-6)
- ama-1 (DNA-directed RNA polymerase II subunit RPB1)
- zip-8 (bZIP transcription factor 8)
- sup-37 (C2H2-type domain-containing protein)
- dsl-1 (Delta-like protein dsl-1)
- nhr-49 (NR LBD domain-containing protein;Nuclear hormone receptor family member nhr-49)
- die-1 (C2H2-type domain-containing protein)
- mab-5 (Homeobox protein mab-5)
- ges-1 (Gut esterase 1)
- gadr-1 (pseudo)
- fkh-4 (Forkhead box protein fkh-4)
- cnd-1 (Neurogenic differentiation factor 1)
- pha-4 (Defective pharyngeal development protein 4)
- pal-1 (Homeobox protein pal-1)
- ttx-3 (LIM/homeobox protein ttx-3)
- nhr-25 (Nuclear hormone receptor family member nhr-25)
- alr-1 (Homeobox ARX homolog alr-1)
- saeg-2 (Suppressor of activated egl-4 protein 2)
- F21D5.9 (C2H2-type domain-containing protein)
- cep-1 (Transcription factor cep-1)
- nhr-69 (Nuclear hormone receptor family member nhr-69)
- rad-54.L2 (Helicase ARIP4;Helicase ATP-binding domain-containing protein)
- ceh-21 (Homeobox protein ceh-21)
- madf-10 (MADF domain-containing protein)
- sdz-28 (BTB domain-containing protein)
- ceh-43 (Homeobox domain-containing protein;Homeobox protein ceh-43)
- unc-130 (Forkhead box protein unc-130)
- moe-3 (CCCH-type zinc finger protein moe-3)
- rbm-26 (C3H1-type domain-containing protein;RRM domain-containing protein)
- nhr-68 (NR LBD domain-containing protein;Nuclear hormone receptor family member nhr-68)
- elt-1 (GATA-type domain-containing protein;Transcription factor elt-1)
- egl-5 (Homeobox protein egl-5)
- glp-1 (glp-1/Notch intracellular domain)
- ceh-41 (Homeobox domain-containing protein)
- C25D7.10 (TPT domain-containing protein)
- nhr-171 (Nuclear receptor domain-containing protein)
- lin-26 (Transcription factor lin-26)
- elt-6 (Transcription factor elt-6)
- nfyb-1 (Nuclear transcription factor Y subunit nfyb-1)
- lsy-27 (Zinc finger protein lsy-27)
- egl-27 (Egg-laying defective protein 27;GATA-type domain-containing protein)
- mnm-2 (Zinc finger protein mnm-2)
- eor-1 (C2H2-type domain-containing protein;Zinc finger protein)

Identifier: WBls:0000616
Parent terms: is a occurrent; is a C. elegans life stage occurring during 2-fold embryo; part of 2-fold embryo Ce
